Phenotype: head bobbing
Species: Mus musculus
Database: Mouse Genome Informatics, Mammalian Phenotype annotations of single-gene genotypes
Description: repetitive up and down movement of the head
Identifier: MP:0001410
Synonyms: head nodding
Parent terms: is a abnormal head movements; is a stereotypic behavior

Genes whose perturbation gives this phenotype (86):
- Dclk1 (doublecortin-like kinase 1): dcl/dcl
- Tmie (transmembrane inner ear): Tmie<em1(IMPC)J>/Tmie<em1(IMPC)J>
- Efnb2 (ephrin B2): Efnb2<tm1.1Henk>/Efnb2<+> PMID:17158005; Efnb2<tm1Henk>/Efnb2<+> PMID:17158005
- Sipa1 (signal-induced proliferation associated gene 1): Sipa1<tm1b(EUCOMM)Hmgu>/Sipa1<tm1b(EUCOMM)Hmgu>
- Kcne1 (potassium voltage-gated channel, Isk-related subfamily, member 1): Kcne1<tm1Sfh>/Kcne1<tm1Sfh> PMID:15243133; Kcne1<2J>/Kcne1<2J>; Kcne1<tm1b(EUCOMM)Hmgu>/Kcne1<tm1b(EUCOMM)Hmgu>
- Mir96 (microRNA 96): Mir96<Dmdo>/Mir96<Dmdo> PMID:19363478
- Bhv32: Bhv32/Bhv32<+>
- Slc12a2 (solute carrier family 12, member 2): Slc12a2<sy-ns>/Slc12a2<sy-ns> PMID:9799839; Slc12a2<tm1Dlp>/Slc12a2<tm1Dlp> PMID:10369265; Slc12a2<tm1Ges>/Slc12a2<tm1Ges> PMID:10480906
- Mut1556: Mut1556/Mut1556<+>
- Wt (waltzer-type): Wt/Wt<+> PMID:13834122
- Crsl: Crsl/Crsl<+> PMID:15916118
- sy (shaker-with-syndactylism deletion region): sy/sy
- Maoa (monoamine oxidase A): Maoa<Tg(H2-K1-Ifnb1)8Seif>/Y PMID:7792602; Maoa<Tg(H2-K1-Ifnb1)8Seif>/? PMID:7792602
- Pou4f3 (POU domain, class 4, transcription factor 3): Pou4f3<tm1.1(HBEGF)Jsto>/Pou4f3<+> PMID:23100430
- Pcdh15 (protocadherin 15): Pcdh15<m3Btlr>/Pcdh15<m3Btlr>; Pcdh15<roda>/Pcdh15<roda> PMID:16972005; Pcdh15<em1Zma>/Pcdh15<em1Zma> PMID:34751129
- Unc5c (unc-5 netrin receptor C): Unc5c<rcm>/Unc5c<rcm> PMID:9550145
- Drd3 (dopamine receptor D3): Drd3<tm1Dac>/Drd3<tm1Dac> PMID:10943692
- Chd7 (chromodomain helicase DNA binding protein 7): Chd7<Flo>/Chd7<+> PMID:15353999; Chd7<Whi>/Chd7<+> PMID:15916118; Chd7<Gt(S20-7E1)Sor>/Chd7<+> PMID:17334657; 4 more
- Col2a1 (collagen, type II, alpha 1): Col2a1<sedc>/Col2a1<sedc> PMID:12968670
- Tbob: Tbob/Tbob<+>
- Mut1696: Mut1696/Mut1696<+>
- Mut1602: Mut1602/Mut1602<+>
- Mut1264: Mut1264/Mut1264<+>
- Mut955: Mut955/Mut955<+>
- Ush1c (USH1 protein network component harmonin): Ush1c<dfcr-3J>/Ush1c<dfcr-3J>
- Celsr1 (cadherin, EGF LAG seven-pass G-type receptor 1): Celsr1<Scy>/Celsr1<+> PMID:10932191
- nd (nodding): nd/nd
- Phex (phosphate regulating endopeptidase homolog, X-linked): Phex<Hyp-Duk>/Y PMID:18289812
- Sptbn4 (spectrin beta, non-erythrocytic 4): Sptbn4<qv-9J>/Sptbn4<qv-9J>
- Mut1679: Mut1679/Mut1679<+>
- Whl (wheels): Whl/Whl<+> PMID:7635289
- Mut1681: Mut1681/Mut1681<+>
- Ankfn1 (ankyrin-repeat and fibronectin type III domain containing 1): Ankfn1<nmf9>/Ankfn1<nmf9> PMID:26131556
- Pjvk (pejvakin): Pjvk<em1(IMPC)J>/Pjvk<em1(IMPC)J>
- tictac: tictac/tictac
- Wfs1 (wolframin ER transmembrane glycoprotein): Wfs1<tm1.1Bedel>/Wfs1<tm1.1Bedel> PMID:37386014
- Pcdh20 (protocadherin 20): Pcdh20<em1(IMPC)H>/Pcdh20<em1(IMPC)H>
- Rgsc23: Rgsc23/Rgsc23<+>
- Sox2 (SRY (sex determining region Y)-box 2): Sox2<lcc>/Sox2<ysb> PMID:12036291; Sox2<lcc>/Sox2<lcc> PMID:12036291; Sox2<lcc>/Sox2<+> PMID:12036291
- Kcnq1 (potassium voltage-gated channel, subfamily Q, member 1): Kcnq1<tm2Kpfe>/Kcnq1<tm2Kpfe> PMID:15498462; Kcnq1<tm1Kpfe>/Kcnq1<tm1Kpfe> PMID:11226272; Kcnq1<tm1Apf>/Kcnq1<tm1Apf> PMID:11120752
- Slc26a4 (solute carrier family 26, member 4): Slc26a4<tm1Egr>/Slc26a4<tm1Egr> PMID:11152663; Slc26a4<pdsm>/Slc26a4<pdsm>
- Cars2 (cysteinyl-tRNA synthetase 2, mitochondrial): Cars2<m1Btlr>/Cars2<m1Btlr>
- Cm (coloboma deletion region): Cm/+ PMID:1613559; Cm/+ PMID:8612329
- Scn1a (sodium channel, voltage-gated, type I, alpha): Scn1a<tm1Wac>/Scn1a<+> PMID:16921370
- Gena401: Gena401/Gena401
- Tomt (transmembrane O-methyltransferase): Tomt<em1(IMPC)Tcp>/Tomt<em1(IMPC)Tcp>
- Elmod1 (ELMO/CED-12 domain containing 1): Elmod1<tm1b(EUCOMM)Hmgu>/Elmod1<tm1b(EUCOMM)Hmgu>
- Rky: Rky/?
- Cimap1d (CIMAP1 family member D): Cimap1d<tm1.1(KOMP)Vlcg>/Cimap1d<+>
- Cdh23 (cadherin related 23 (otocadherin)): Cdh23<v-5J>/Cdh23<v-5J>; Cdh23<v-11J>/Cdh23<v-11J>; Cdh23<v-4J>/Cdh23<v-4J>; 1 more
- Mut1083: Mut1083/Mut1083<+>
- Mut1064: Mut1064/Mut1064<+>
- Zeb1 (zinc finger E-box binding homeobox 1): Zeb1<Tw>/Zeb1<+> PMID:13539273
- Whrn (whirlin): Whrn<wi>/Whrn<wi> PMID:14098314; Whrn<wi>/Whrn<wi> PMID:27117407
- hb (head bobber): hb/hb
- Cacng2 (calcium channel, voltage-dependent, gamma subunit 2): Cacng2<stg>/Cacng2<stg> PMID:15283975; Cacng2<tm1.1Mwa>/Cacng2<tm1.1Mwa> PMID:20529126
- Clic5 (chloride intracellular channel 5): Clic5<jbg>/Clic5<jbg> PMID:17021174; Clic5<jbg>/Clic5<jbg> PMID:20357015; Clic5<tm1b(EUCOMM)Hmgu>/Clic5<tm1b(EUCOMM)Hmgu>; 1 more
- Clrn1 (clarin 1): Clrn1<tm1.1Kuna>/Clrn1<tm1.1Kuna> PMID:19414487
- Mut1454: Mut1454/Mut1454<+>
- Tbx1 (T-box 1): Tbx1<nmf219>/Tbx1<nmf219>
- Bdnf (brain derived neurotrophic factor): Bdnf<tm1Jae>/Bdnf<tm1Jae> PMID:8139657
- Ephb2 (Eph receptor B2): Ephb2<tm1Paw>/Ephb2<tm1Paw> PMID:10839360
- Myo7a (myosin VIIA): Myo7a<Hdb>/Myo7a<Hdb> PMID:15389316; Myo7a<Hdb>/Myo7a<+> PMID:15389316; Myo7a<sh1-8J>/Myo7a<sh1-8J>; 1 more
- Gena342: Gena342/Gena342<+>
- Rbpjl (recombination signal binding protein for immunoglobulin kappa J region-like): Rbpjl<tm1b(KOMP)Wtsi>/Rbpjl<tm1b(KOMP)Wtsi>
- nur25: nur25/nur25 PMID:12955145
- Mut810: Mut810/Mut810<+>
- Jag1 (jagged 1): Jag1<Ozz>/Jag1<+>; Jag1<Ozz>/Jag1<Ozz>; Jag1<Ndr>/Jag1<+> PMID:20081190
- Pou3f4 (POU domain, class 3, transcription factor 4): Pou3f4<del-J>/Y PMID:16235133; Pou3f4<del-J>/Pou3f4<del-J> PMID:16235133; Pou3f4<tm1Cren>/Y PMID:10407036
- Gfi1 (growth factor independent 1 transcription repressor): Gfi1<tm3(Gfib1)Tmo>/Gfi1<tm3(Gfib1)Tmo> PMID:16397623
- Myo15a (myosin XVA): Myo15a<sh2-3J>/Myo15a<sh2-3J>; Myo15a<m1Btlr>/Myo15a<m1Btlr>
- cod (cerebellar outflow degeneration): cod/cod
- Grxcr1 (glutaredoxin, cysteine rich 1): Grxcr1<pi>/Grxcr1<pi>; Grxcr1<pi-Tg(Eno2-Gabrb3)0370Brll>/Grxcr1<pi-Tg(Eno2-Gabrb3)0370Brll> PMID:15347914; Grxcr1<pi-2J>/Grxcr1<pi-2J>; 2 more
- Fnos2: Fnos2/Fnos2<+>
- Bbn: Bbn/?
- Atp2b2 (ATPase, Ca++ transporting, plasma membrane 2): Atp2b2<dfw>/Atp2b2<dfw>; Atp2b2<dfw-2J>/Atp2b2<dfw-2J> PMID:9325047; Atp2b2<m1Btlr>/Atp2b2<m1Btlr>
- Serpinb12 (serine (or cysteine) peptidase inhibitor, clade B (ovalbumin), member 12): Serpinb12<tm1b(KOMP)Wtsi>/Serpinb12<tm1b(KOMP)Wtsi>
- Tm13: Tm13/Tm13<+>
- Nisch (nischarin): Nisch<tm1b(EUCOMM)Hmgu>/Nisch<tm1b(EUCOMM)Hmgu>; Nisch<tm1b(EUCOMM)Hmgu>/Nisch<+>
- Mut960: Mut960/Mut960<+>
- tmgc28: tmgc28/tmgc28
- Eya1 (EYA transcriptional coactivator and phosphatase 1): Eya1<bor>/Eya1<bor> PMID:10072433; Eya1<bor>/Eya1<bor> PMID:14517553
- nmf347: nmf347/nmf347
- Myo6 (myosin VI): Myo6<sv>/Myo6<sv> PMID:15978262; Myo6<M1Btlr>/Myo6<M1Btlr>; Myo6<em1(IMPC)Tcp>/Myo6<em1(IMPC)Tcp>
- baln3: baln3/baln3
- Ppfia2 (protein tyrosine phosphatase, receptor type, f polypeptide (PTPRF), interacting protein (liprin), alpha 2): Ppfia2<tm1b(EUCOMM)Hmgu>/Ppfia2<tm1b(EUCOMM)Hmgu>
